327 min post first-cleavage Ce
Caenorhabditis elegans, WormBase development annotations

The time period encompassing the 327th minute post first cleavage at 20 Centigrade with respect to Sulston's lineage tree.

Identifier: WBls:0000438
Parent terms: is a occurrent; is a C. elegans life stage occurring during enclosing embryo; part of enclosing embryo Ce

Genes expressed at this stage: WBPaper00040986 (66):
- C25D7.10 (TPT domain-containing protein)
- nhr-49 (NR LBD domain-containing protein;Nuclear hormone receptor family member nhr-49)
- lin-26 (Transcription factor lin-26)
- ama-1 (DNA-directed RNA polymerase II subunit RPB1)
- pgp-3 (Multidrug resistance protein pgp-3)
- unc-130 (Forkhead box protein unc-130)
- sup-37 (C2H2-type domain-containing protein)
- tbx-8 (T-box transcription factor tbx-8)
- ceh-21 (Homeobox protein ceh-21)
- zip-8 (bZIP transcription factor 8)
- saeg-2 (Suppressor of activated egl-4 protein 2)
- nhr-69 (Nuclear hormone receptor family member nhr-69)
- glp-1 (glp-1/Notch intracellular domain)
- gadr-1 (pseudo)
- nhr-23 (Nuclear hormone receptor family member nhr-23)
- fkh-4 (Forkhead box protein fkh-4)
- ceh-16 (Homeobox protein engrailed-like ceh-16)
- attf-4 (AT hook-containing protein attf-4)
- pha-4 (Defective pharyngeal development protein 4)
- vab-7 (Homeobox protein vab-7)
- F16B12.6 (DUF7747 domain-containing protein)
- elt-6 (Transcription factor elt-6)
- egl-27 (Egg-laying defective protein 27;GATA-type domain-containing protein)
- alr-1 (Homeobox ARX homolog alr-1)
- cnd-1 (Neurogenic differentiation factor 1)
- ges-1 (Gut esterase 1)
- cdc-5L (Cell division cycle 5-like protein)
- egl-5 (Homeobox protein egl-5)
- elt-1 (GATA-type domain-containing protein;Transcription factor elt-1)
- mab-5 (Homeobox protein mab-5)
- sdz-28 (BTB domain-containing protein)
- moe-3 (CCCH-type zinc finger protein moe-3)
- myrf-2 (Myelin regulatory factor homolog 2, N-terminal)
- ceh-41 (Homeobox domain-containing protein)
- mir-57 (ncRNA)
- eor-1 (C2H2-type domain-containing protein;Zinc finger protein)
- nhr-68 (NR LBD domain-containing protein;Nuclear hormone receptor family member nhr-68)
- R144.3 (C2H2-type domain-containing protein)
- T22C8.3 (C2H2-type domain-containing protein)
- swsn-7 (ARID domain-containing protein;SWI/SNF chromatin remodeling complex subunit swsn-7)
- pal-1 (Homeobox protein pal-1)
- madf-10 (MADF domain-containing protein)
- nhr-171 (Nuclear receptor domain-containing protein)
- F21D5.9 (C2H2-type domain-containing protein)
- lin-39 (Homeobox protein lin-39)
- ceh-43 (Homeobox domain-containing protein;Homeobox protein ceh-43)
- tbx-11 (Putative T-box protein 11)
- die-1 (C2H2-type domain-containing protein)
- ttx-3 (LIM/homeobox protein ttx-3)
- cep-1 (Transcription factor cep-1)
- sma-9 (Transcription factor sma-9)
- lin-32 (Protein lin-32)
- pbrm-1 (Bromo domain-containing protein;HMG box domain-containing protein)
- rad-54.L2 (Helicase ARIP4;Helicase ATP-binding domain-containing protein)
- mnm-2 (Zinc finger protein mnm-2)
- ceh-6 (Homeobox protein ceh-6)
- tps-2 (Alpha,alpha-trehalose-phosphate synthase;Trehalose-6-phosphate phosphatase C-terminal domain-containing protein)
- tbx-9 (T-box transcription factor tbx-9)
- nfyb-1 (Nuclear transcription factor Y subunit nfyb-1)
- C50F7.5 (Basic proline-rich protein)
- dhhc-10 (Palmitoyltransferase)
- tlp-1 (Zinc finger protein tlp-1)
- dsl-1 (Delta-like protein dsl-1)
- nhr-25 (Nuclear hormone receptor family member nhr-25)
- lsy-27 (Zinc finger protein lsy-27)
- rbm-26 (C3H1-type domain-containing protein;RRM domain-containing protein)
